# ZNF521 (zinc finger protein 521)

Organism: Homo sapiens
Source: ChEA3 tissue library, urinary
Content: genes co-expressed with the factor in samples of this tissue

Co-expressed genes (300):
LAMA4, DCHS1, FBXL7, UNC5C, PCDHGB7, PXDN, ZNF423, WASF3, CACHD1, JAM3, ROBO2, TCF4, PLEKHG1, CDH11, RECK, RBFOX2, NREP, ITGA8, VASH1, CHST1, TCF12, FMNL3, DLC1, HMCN1, NID1,
MYCT1, CDH5, ALPK3, SNCAIP, NES, ADGRL2, PLXND1, BMPER, RNF144A, WT1, CRACD, RHOJ, DENND5B, TEAD2, CLIP3, GPX7, DACH1, KDR, TTC28, MFAP2, MEIS1, ZNF354C, DPYSL2, TMEM100, PCDH18,
XXYLT1, DCHS2, FAT4, NR2F1, ADAMTS18, COL13A1, PALD1, LYPD1, KLHL14, FLI1, PCDHGA2, LRRC17, TIE1, ROR2, PRDX3P3, BOC, FRMD4A, ECSCR, MEX3B, NOL4L, SMAD9, PEAR1, HSPG2, BCL6B, NCAM1,
SYT11, HHIP, MEST, GPC3, FERMT2, ACVRL1, CDON, TMCC3, F2R, CDH20, DCC, ST8SIA2, ARMCX1, CERK, FSTL1, CALCRL, TNFSF18, PRTG, NAALAD2, LDB2, CCN2, CLEC14A, DIPK2B, IL17RD, CD93,
LRFN5, STAB1, DPP10, EYA1, GRK5, HECW2, NBAS, RFX3, ADGRL4, PRKAR2B, TSPAN11, FYN, TMEM131L, FZD4, MPDZ, GNG11, KLF12, GRAP, MARCKSL1, BMP6, SLIT1, INPP5F, GASK1B, SEPTIN6, ZNF532,
TRAM2, HEPH, ROBO4, FAM124B, NDN, NRP2, TRIL, COL9A1, ICAM2, MAGED2, EML1, ZNF300, CNTFR, RCBTB2, ANKRD1, ST6GAL2, NTRK2, PARVA, DBN1, CDO1, LYVE1, AFAP1L1, CNRIP1, PDE3A, HHEX,
CHRNA1, FLRT2, LRRC30, MEOX1, RGS4, DGKK, PCM1, C1QTNF7, ARHGAP17, SPARC, C1QTNF3, TIA1, NEO1, AFF3, UTRN, GPR161, CSGALNACT1, FAM43A, CPED1, ITGA5, NR2F2, THBS1, EDNRA, NFATC4, FBN2,
PCDH12, PDGFD, SRPX, COL2A1, CLDN11, CNTN5, NID2, SCHIP1, PECAM1, FLT4, NHSL2, ZNF516, TSPAN18, RPS6KA2, DOCK4, SHE, TSPYL4, MYLK2, MFNG, S1PR1, MAP2, SEMA3D, MMP16, EFEMP1, ADGRA2,
ADAMTS7, MYH10, EMID1, PLAGL1, COL5A2, TENM4, PCDHB15, FAM171A1, SIX2, COL26A1, SSBP3, UACA, MEOX2, RTL5, CPXM1, ZEB1, NNAT, RSPO1, CDK17, CRIPTOP7, VWF, GLCE, GIMAP8, ZNF618, MEX3A,
BMX, ITGA9, LRRC70, PCDH15, STMN1, EDN1, RAPGEF5, PEG3, BACE1, FOXC2, NMT2, ITM2C, MEIS2, UBE2E3, ARHGEF7, PIP4K2B, SOBP, ADGRL3, HYAL2, EFNB3, REC8, ZSCAN26, PKDCC, TXNDC5, PCDHGA12,
ALDH1A2, TMEM98, SMO, PLCG1, KCNH2, SERPINH1, CCDC88C, CD34, FAT3, COLGALT2, GLI3, PCDHGA11, RP11-524C21.1, DPYSL4, SPTB, AUTS2, DYSF, FES, EFS, PTPRG, HNRNPLL, MDK, PGF, DNMT3A, CAVIN2,
CEACAM21, RP11-57G22.1, TSHZ1, GAS1, UBTD2, GPC6, FBXO10, ECEL1, TP53BP1, TMEM132D, ADAMTS7P1, FKBP7, TP53I11, ADAMTSL1, GLI2, FBN3, FGF16, ST6GALNAC3, ZMYM3, SCUBE3, DDAH2, SEPTIN11, LRP4, EXOC6, SH2D3C
